positive regulation of cytokine production involved in inflammatory response
Macaca mulatta, Gene Ontology annotations

Any process that activates or increases the frequency, rate or extent of cytokine production involved in inflammatory response.

Identifier: GO:1900017
Parent terms: is a positive regulation of cytokine production; is a regulation of cytokine production involved in inflammatory response
Regulates: positively regulates cytokine production involved in inflammatory response
Aspect: biological process
Evidence codes: IBA biological aspect of ancestor; IEA electronic annotation

Genes annotated directly (1):
- IL17RA (interleukin 17 receptor A): involved in, IBA; IEA

Genes annotated directly: involved in, IBA (5):
IL17RB IL17REL A0A5F8AIA5 IL17RE IL17RC

Genes annotated directly: involved in, IEA (15):
TLR3 IL17D MAPK9 MYD88 IL6 STAT3 CARD9 CLEC7A CD6 NOD2 APPL1 TICAM1 TLR4 HIF1A TLR6
